# negative regulation by virus of viral protein levels in host cell

Organism: Homo sapiens
Source: Gene Ontology annotations
Aspect: biological process
Evidence codes: IDA direct assay; IMP mutant phenotype

Any process where the infecting virus reduces the levels of viral proteins in a cell.

Genes annotated directly (2):
- STAT1 (signal transducer and activator of transcription 1): involved in, IMP PMID:15825084
- VAPB (VAMP associated protein B and C): involved in, IDA PMID:19515777

Identifier: GO:0046725
Synonyms: down regulation of viral protein levels in host cell; down-regulation of viral protein levels in host cell; downregulation of viral protein levels in host cell; negative regulation of viral protein levels
Parent terms: is a regulation by virus of viral protein levels in host cell; is a negative regulation of viral process
